Organism: Homo sapiens
Source: Enrichr library DisGeNET
Set type: genes associated with a disease
Resource: https://www.disgenet.org

Genes (11):
- TP53 (tumor protein p53)
- CSH2 (chorionic somatomammotropin hormone 2)
- ERCC8 (ERCC excision repair 8, CSA ubiquitin ligase complex subunit)
- PGBD3 (piggyBac transposable element derived 3)
- MSX2 (msh homeobox 2)
- ERCC2 (ERCC excision repair 2, TFIIH core complex helicase subunit)
- NR1H2 (nuclear receptor subfamily 1 group H member 2)
- CSH1 (chorionic somatomammotropin hormone 1)
- HSPA9 (heat shock protein family A (Hsp70) member 9)
- ERCC6 (ERCC excision repair 6, chromatin remodeling factor)
- IGF1 (insulin like growth factor 1)

Gene set: CRANIOSYNOSTOSIS, TYPE 2
